Organism: Homo sapiens
Source: Enrichr library Jensen COMPARTMENTS
Set type: proteins located in a subcellular compartment
Resource: http://compartments.jensenlab.org/

Genes (85):
CAMP, CCL3, CCL4, CCL4L1, CCL5, CD19, CD2, CD200, CD226, CD244, CD27, CD4, CD58, CD69, CD80, CD8A, CORO1A, CORO1C, CTSC, CXCR3, DOCK8, EOMES, FAS, FASLG, FCGR3A,
FCGR3B, GLIS2, GNLY, GZMA, GZMB, GZMK, GZMM, HCST, HLA-E, HSA-MIR-29B-3P, ICAM1, IL2, IL4, ITGAE, ITK, KCNK5, KIF1B, KIR2DL1, KIR3DL1, KIR3DL2, KLRB1, KLRC1, KLRC2, KLRD1, KSR1,
LAMP1, LTB4R, LYST, MYO5A, NCAM1, NCR1, NCR2, NCR3, NFIL3, NKRF, PDE6B, PIP4K2A, PIP5K1A, PRF1, RAB27A, RAB27B, RNF19A, RNF19B, SERPINB9, STX11, STXBP2, SVIL, TBX21, TIA1, TIAL1,
TNFRSF4, TRPM3, UBE2C, UBE2E2, UBE2L3, UBE2L6, UCKL1, UNC13D, YARS1, YJU2B

Gene set: Cytolytic granule
